Structure: rhombomere 4
Species: Mus musculus
Database: Alliance of Genome Resources curated wild-type expression
Identifier: EMAPA:16301
Parent terms: is a rhombomere; part of myelencephalon
Child terms with annotated genes: rhombomere 4 floor plate (7); rhombomere 4 neural fold (3); rhombomere 4 lateral wall (12)
Aspect: anatomical structure

Genes expressed here (101):
- Aldoc (aldolase C, fructose-bisphosphate): (TS15, RNA in situ) PMID:19208226
- Ascl1 (achaete-scute family bHLH transcription factor 1): (TS17, RNA in situ) PMID:10704382; (TS18, immunohistochemistry) PMID:11076756
- Bhlhe22 (basic helix-loop-helix family, member e22): (TS15, RNA in situ) PMID:19208226
- Boc (BOC cell adhesion associated, oncogene regulated): (TS15, RNA in situ) PMID:19208226
- Casz1 (castor zinc finger 1): (TS17, RNA in situ) PMID:12351199
- Ccnd1 (cyclin D1): (TS13, RNA in situ) PMID:9603423
- Ccnd2 (cyclin D2): (TS13, RNA in situ) PMID:9603423
- Celsr2 (cadherin, EGF LAG seven-pass G-type receptor 2): (TS15, RNA in situ) PMID:11677057
- Celsr3 (cadherin, EGF LAG seven-pass G-type receptor 3): (TS15, RNA in situ) PMID:11677057; (TS15, RNA in situ) PMID:19208226
- Crabp1 (cellular retinoic acid binding protein I): (TS15, immunohistochemistry) PMID:7729586; (TS14, RNA in situ) PMID:9256343; 19 more
- Crabp2 (cellular retinoic acid binding protein II): (TS13, RNA in situ) PMID:8075432; (TS13, RNA in situ) PMID:1333403; 1 more
- Cxcl5 (C-X-C motif chemokine ligand 5): (TS15, RNA in situ) PMID:19208226
- Cyp1b1 (cytochrome P450, family 1, subfamily b, polypeptide 1): (TS13, RNA in situ) PMID:19208226; (TS15, RNA in situ) PMID:19208226
- Cyp26b1 (cytochrome P450, family 26, subfamily b, polypeptide 1): (TS15, RNA in situ) PMID:19208226; (TS16, RNA in situ) PMID:11520679; 1 more
- Cyp26c1 (cytochrome P450, family 26, subfamily c, polypeptide 1): (TS13, RNA in situ) PMID:16651541
- Dbx1 (developing brain homeobox 1): (TS17, RNA in situ) PMID:17026983
- Dll3 (delta like canonical Notch ligand 3): (TS16, RNA in situ) PMID:11118901; (TS14, RNA in situ) PMID:11118901; 4 more
- Ebf1 (early B cell factor 1): (TS15, RNA in situ) PMID:9389446; (TS15, RNA in situ) PMID:19208226; 3 more
- Ebf2 (early B cell factor 2): (TS18, RNA in situ) PMID:11076752
- Ebf3 (early B cell factor 3): (TS18, RNA in situ) PMID:11076752
- Ednrb (endothelin receptor type B): (TS15, RNA in situ) PMID:19208226
- Efnb1 (ephrin B1): (TS13, RNA in situ) PMID:8903354
- Efnb2 (ephrin B2): (TS13, RNA in situ) PMID:8808709; (TS15, RNA in situ) PMID:10395784
- Efnb3 (ephrin B3): (TS13, RNA in situ) PMID:9484836; (TS13, RNA in situ) PMID:8808709
- Egr2 (early growth response 2): (TS15, RNA in situ) PMID:33322598
- En1 (engrailed 1): (TS14, immunohistochemistry) PMID:1680044
- En2 (engrailed 2): (TS14, immunohistochemistry) PMID:1680044
- Epha2 (Eph receptor A2): (TS13, knock-in reporter) PMID:11287184; (TS15, knock-in reporter) PMID:11287184; 2 more
- Epha4 (Eph receptor A4): (TS15, RNA in situ) PMID:9806922
- Epha7 (Eph receptor A7): (TS15, RNA in situ) PMID:8541219; (TS15, RNA in situ) PMID:11403717; 4 more
- Eya3 (EYA transcriptional coactivator and phosphatase 3): (TS17, RNA in situ) PMID:9006082
- Fbln1 (fibulin 1): (TS15, RNA in situ) PMID:18538758
- Fgf15 (fibroblast growth factor 15): (TS15, RNA in situ) PMID:12915315; (TS13, RNA in situ) PMID:12915315
- Fhod3 (formin homology 2 domain containing 3): (TS15, knock-in reporter) PMID:30573686; (TS13, knock-in reporter) PMID:30573686
- Fjx1 (four jointed box 1): (TS13, RNA in situ) PMID:10072791
- Foxa2 (forkhead box A2): (TS18, immunohistochemistry) PMID:11076756
- Foxd3 (forkhead box D3): (TS13, RNA in situ) PMID:9767163
- Fst (follistatin): (TS14, RNA in situ) PMID:14651926; (TS13, RNA in situ) PMID:7600958; 2 more
- Gata2 (GATA binding protein 2): (TS17, RNA in situ) PMID:14522873; (TS17, RNA in situ) PMID:10357893; 3 more
- Gata3 (GATA binding protein 3): (TS18, RNA in situ) PMID:10357893; (TS15, RNA in situ) PMID:10357893; 2 more
- Gbx1 (gastrulation brain homeobox 1): (TS15, RNA in situ) PMID:14745958
- Gbx2 (gastrulation brain homeobox 2): (TS15, RNA in situ) PMID:8601031; (TS15, RNA in situ) PMID:14745958
- Glra1 (glycine receptor, alpha 1 subunit): (TS15, RNA in situ) PMID:19208226
- Hes3 (hes family bHLH transcription factor 3): (TS14, RNA in situ) PMID:9152013
- Hoxa2 (homeobox A2): (TS14, RNA in situ) PMID:10625532; (TS14, RNA in situ) PMID:9053316; 6 more
- Hoxb1 (homeobox B1): (TS17, immunohistochemistry) PMID:32047912; (TS17, immunohistochemistry) PMID:20162674; 76 more
- Hoxb2 (homeobox B2): (TS17, RNA in situ) PMID:14522873; (TS17, RNA in situ) PMID:36041259; 9 more
- Hoxb3os (homeobox B3 and homeobox B2, opposite strand): (TS15, RNA in situ) PMID:8967950; (TS13, RNA in situ) PMID:20515659; 2 more
- Irx1 (Iroquois homeobox 1): (TS15, RNA in situ) PMID:9486539
- Irx2 (Iroquois homeobox 2): (TS14, RNA in situ) PMID:9486539; (TS15, RNA in situ) PMID:9486539; 1 more
- Isl1 (ISL1 transcription factor, LIM/homeodomain): (TS18, immunohistochemistry) PMID:11076756; (TS18, RNA in situ) PMID:14522873; 4 more
- Isl2 (insulin related protein 2 (islet 2)): (TS17, immunohistochemistry) PMID:21219475; (TS17, immunohistochemistry) PMID:17026983
- Lmo1 (LIM domain only 1): (TS15, RNA in situ) PMID:17676642; (TS15, RNA in situ) PMID:19208226; 2 more
- Lrrn1 (leucine rich repeat protein 1, neuronal): (TS15, RNA in situ) PMID:19208226
- Mecom (MDS1 and EVI1 complex locus): (TS17, RNA in situ) PMID:9256345
- Msx1 (msh homeobox 1): (TS15, knock-in reporter) PMID:9256350
- Msx3 (msh homeobox 3): (TS17, RNA in situ) PMID:8861099; (TS13, RNA in situ) PMID:8861099
- Mtrr (5-methyltetrahydrofolate-homocysteine methyltransferase reductase): (TS15, knock-in reporter) PMID:17369066
- Nefm (neurofilament, medium polypeptide): (TS15, immunohistochemistry) PMID:9806922
- Neurod4 (neurogenic differentiation 4): (TS17, RNA in situ) PMID:14522873
- Nhlh1 (nescient helix loop helix 1): (TS15, RNA in situ) PMID:14516669
- Nkx2-2 (NK2 homeobox 2): (TS17, immunohistochemistry) PMID:17026983; (TS17, RNA in situ) PMID:10704382; 1 more
- Nkx6-1 (NK6 homeobox 1): (TS17, RNA in situ) PMID:17026983
- Nrg1 (neuregulin 1): (TS13, RNA in situ) PMID:9342050; (TS14, RNA in situ) PMID:9342050; 2 more
- Olig2 (oligodendrocyte transcription factor 2): (TS17, RNA in situ) PMID:17026983
- Panx1 (pannexin 1): (TS17, RNA in situ) PMID:26453396
- Pax2 (paired box 2): (TS17, immunohistochemistry) PMID:17026983
- Pax3 (paired box 3): (TS15, RNA in situ) PMID:11807043
- Pax6 (paired box 6): (TS15, RNA in situ) PMID:9169845; (TS18, immunohistochemistry) PMID:11076756
- Pbx1 (pre B cell leukemia homeobox 1): (TS17, immunohistochemistry) PMID:10381567
- Pbx2 (pre B cell leukemia homeobox 2): (TS17, immunohistochemistry) PMID:10381567
- Pdgfra (platelet derived growth factor receptor, alpha polypeptide): (TS17, RNA in situ) PMID:9763477
- Phox2a (paired-like homeobox 2a): (TS17, RNA in situ) PMID:7910552; (TS17, immunohistochemistry) PMID:9374403
- Phox2b (paired-like homeobox 2b): (TS15, immunohistochemistry) PMID:11076756; (TS16, RNA in situ) PMID:10395784; 14 more
- Pknox1 (Pbx/knotted 1 homeobox): (TS17, immunohistochemistry) PMID:10381567
- Pou3f1 (POU domain, class 3, transcription factor 1): (TS14, immunohistochemistry) PMID:8652411
- Pou3f2 (POU domain, class 3, transcription factor 2): (TS13, RNA in situ) PMID:15872005
- Prtg (protogenin): (TS13, RNA in situ) PMID:16881056
- Rara (retinoic acid receptor, alpha): (TS17, RNA in situ) PMID:10842077; (TS15, RNA in situ) PMID:19208226
- Rbp1 (retinol binding protein 1, cellular): (TS14, RNA in situ) PMID:1849812
- Reln (reelin): (TS17, RNA in situ) PMID:17045962; (TS13, RNA in situ) PMID:17045962; 1 more
- Rgs4 (regulator of G-protein signaling 4): (TS15, RNA in situ) PMID:19208226; (TS17, RNA in situ) PMID:14627646
- Ring1 (ring finger protein 1): (TS15, RNA in situ) PMID:9312051
- Robo1 (roundabout guidance receptor 1): (TS17, RNA in situ) PMID:17826360
- Scube2 (signal peptide, CUB domain, EGF-like 2): (TS15, RNA in situ) PMID:11287194; (TS16, RNA in situ) PMID:11287194
- Sfrp1 (secreted frizzled-related protein 1): (TS13, RNA in situ) PMID:9739103
- Sfrp2 (secreted frizzled-related protein 2): (TS13, RNA in situ) PMID:9739103
- Slc12a5 (solute carrier family 12, member 5): (TS15, RNA in situ) PMID:19208226
- Snai1 (snail family zinc finger 1): (TS13, RNA in situ) PMID:15155580
- Sox10 (SRY (sex determining region Y)-box 10): (TS15, immunohistochemistry) PMID:21674689
- Tbx10 (T-box 10): (TS16, knock-in reporter) PMID:20162674; (TS16, RNA in situ) PMID:12915323; 5 more
- Tbx20 (T-box 20): (TS17, RNA in situ) PMID:33322598; (TS17, RNA in situ) PMID:11118890; 3 more
- Tfap2a (transcription factor AP-2, alpha): (TS14, RNA in situ) PMID:10625532; (TS15, RNA in situ) PMID:8622765; 1 more
- Tjp1 (tight junction protein 1): (TS15, immunohistochemistry) PMID:30573686
- Tns1 (tensin 1): (TS15, RNA in situ) PMID:19208226
- Tub (TUB bipartite transcription factor): (TS15, RNA in situ) PMID:19208226
- Tubb3 (tubulin, beta 3 class III): (TS15, immunohistochemistry) PMID:9671659; (TS15, immunohistochemistry) PMID:8906497; 2 more
- Wnt8a (WNT family member 8A): (TS13, RNA in situ) PMID:8887323; (TS13, RNA in situ) PMID:16452098; 1 more
- Zbtb16 (zinc finger and BTB domain containing 16): (TS14, RNA in situ) PMID:7892256
- Zfp503 (zinc finger protein 503): (TS18, RNA in situ) PMID:21945624
- Zic3 (zinc finger protein of the cerebellum 3): (TS14, RNA in situ) PMID:17490632; (TS13, RNA in situ) PMID:17490632

Further genes annotated to more specific terms (9):
Ncam1, Shh, Ctnna1, Cntn2, Zeb1, Ephb2, Myh10, Olfm1, Celsr1
